Organism: Homo sapiens
Source: Gene Ontology annotations
Aspect: molecular function
Evidence codes: IEA electronic annotation

Genes annotated directly (1):
- AKR1B1 (aldo-keto reductase family 1 member B): enables, IEA

GO term: L-arabinose reductase (NADPH) activity
Catalysis of the reaction: L-arabitol + NADP+ = L-arabinose + NADPH + H+.
Identifier: GO:0032867
Synonyms: L-arabinose:NADP reductase activity
Parent terms: is a aldose reductase (NADPH) activity
